positive regulation of vasculogenesis
Macaca mulatta, Gene Ontology annotations

Any process that activates or increases the frequency, rate or extent of vasculogenesis.

Identifier: GO:2001214
Synonyms: positive regulation of vascular morphogenesis
Parent terms: is a positive regulation of cell differentiation; is a regulation of vasculogenesis
Regulates: positively regulates vasculogenesis
Aspect: biological process
Evidence codes: IBA biological aspect of ancestor; IEA electronic annotation; ISS sequence or structural similarity

Genes annotated directly (2):
- CD34 (CD34 molecule): involved in, IEA; ISS
- ASB4 (ankyrin repeat and SOCS box containing 4): involved in, IBA

Genes annotated directly: involved in, IEA (7):
DSP, KDR, RIN2, RAPGEF2, RAP1A, TMEM100, RRAS
